# stim1

Organism: Homo sapiens
Source: Harmonizome dataset GeneRIF Biological Term Annotations
Set type: biological term
Association: gene-biological term associations from literature-supported statements describing functions of genes
Measurement: association by literature curation

stromal interaction molecule 1. This gene encodes a type 1 transmembrane protein that mediates Ca2+ influx after depletion of intracellular Ca2+ stores by gating of store-operated Ca2+ influx channels (SOCs). It is one of several genes located in the imprinted gene domain of 11p15.5, an important tumor-suppressor gene region. Alterations in this region have been associated with the Beckwith-Wiedemann syndrome, Wilms tumor, rhabdomyosarcoma, adrenocrotical carcinoma, and lung, ovarian, and breast cancer. This gene may play a role in malignancies and disease that involve this region, as well as early hematopoiesis, by mediating attachment to stromal cells. Mutations in this gene are associated with fatal classic Kaposi sarcoma, immunodeficiency due to defects in store-operated calcium entry (SOCE) in fibroblasts, ectodermal dysplasia and tubular aggregate myopathy. This gene is oriented in a head-to-tail configuration with the ribonucleotide reductase 1 gene (RRM1), with the 3' end of this gene situated 1.6 kb from the 5' end of the RRM1 gene. Alternative splicing of this gene results in multiple transcript variants. [provided by RefSeq, May 2013] (NCBI Entrez Gene Database, 6786)

Genes (40):
- ADCY8 (adenylate cyclase 8)
- APC (APC regulator of Wnt signaling pathway)
- ATP2A2 (ATPase sarcoplasmic/endoplasmic reticulum Ca2+ transporting 2)
- ATP2B1 (ATPase plasma membrane Ca2+ transporting 1)
- CALM1 (calmodulin 1)
- CAV1 (caveolin 1)
- CRACR2A (calcium release activated channel regulator 2A)
- F2R (coagulation factor II thrombin receptor)
- FOS (Fos proto-oncogene, AP-1 transcription factor subunit)
- GRM1 (glutamate metabotropic receptor 1)
- HDAC6 (histone deacetylase 6)
- IL13 (interleukin 13)
- JUN (Jun proto-oncogene, AP-1 transcription factor subunit)
- KIT (KIT proto-oncogene, receptor tyrosine kinase)
- LACRT (lacritin)
- MAPK1 (mitogen-activated protein kinase 1)
- MAPK11 (mitogen-activated protein kinase 11)
- MAPK3 (mitogen-activated protein kinase 3)
- MAPRE1 (microtubule associated protein RP/EB family member 1)
- MBP (myelin basic protein)
- MFN2 (mitofusin 2)
- ORAI1 (ORAI calcium release-activated calcium modulator 1)
- ORAI2 (ORAI calcium release-activated calcium modulator 2)
- ORAI3 (ORAI calcium release-activated calcium modulator 3)
- PKD1 (polycystin 1, transient receptor potential channel interacting)
- PLA2G6 (phospholipase A2 group VI)
- PRKAA1 (protein kinase AMP-activated catalytic subunit alpha 1)
- PSEN1 (presenilin 1)
- RHOA (ras homolog family member A)
- SARAF (store-operated calcium entry associated regulatory factor)
- SLC24A4 (solute carrier family 24 member 4)
- SLC8A1 (solute carrier family 8 member A1)
- STIM1 (stromal interaction molecule 1)
- STIM2 (stromal interaction molecule 2)
- TLR4 (toll like receptor 4)
- TNF (tumor necrosis factor)
- TPCN2 (two pore segment channel 2)
- TRPC1 (transient receptor potential cation channel subfamily C member 1)
- TRPC3 (transient receptor potential cation channel subfamily C member 3)
- TRPC4 (transient receptor potential cation channel subfamily C member 4)
